20363096-Table3
Homo sapiens, Harmonizome dataset GeneSigDB Published Gene Signatures

Study: PMID:20363096
Link: http://genesigdb.org/genesigdb/signaturedetail.jsp?signatureId=20363096-Table3
Set type: PubMedID
Association: gene-PubMedID associations by PubMedID of publication reporting gene signature
Measurement: association by data aggregation

Genes (21):
MIR100 MIR126 MIR130A MIR135B MIR143 MIR193B MIR21 MIR24-2 MIR26B MIR29A MIR29C MIR30A MIR30D MIR31 MIR338 MIR412 MIR451A MIR504 MIR645 MIR652 MIR660
